R8AR
Caenorhabditis elegans, Alliance of Genome Resources curated wild-type expression

Male sensory rays, neuron, striated rootlet

Identifier: WBbt:0003992
Parent terms: is a post-embryonic cell; is a R8A; part of ray 8 right

Genes expressed here (27):
- mab-20 (Semaphorin-2A): (Nematoda Life Stage, in situ reporter) PMID:10648234
- pkd-2 (Polycystin-2): (Nematoda Life Stage, immunohistochemistry) PMID:11553327; (Nematoda Life Stage, in situ reporter) PMID:18261976; 2 more
- mab-3 (Protein male abnormal 3): (Nematoda Life Stage, in situ reporter) PMID:11003845
- ldb-1 (LIM domain-binding protein 1;LIM interaction domain-containing protein): (Nematoda Life Stage, in situ reporter) PMID:10993673
- sop-3 (Mediator complex subunit 1;Mediator of RNA polymerase II transcription subunit 1.1): (Nematoda Life Stage, in situ reporter) PMID:11171401
- bbs-8 (Tetratricopeptide repeat protein 8): (Nematoda Life Stage, in situ reporter) PMID:14520415
- mab-21 (Protein male abnormal 21): (Nematoda Life Stage, in situ reporter) PMID:11500979
- bbs-5 (BBSome complex member bbs-5): (Nematoda Life Stage, in situ reporter) PMID:15137946
- che-13 (Intraflagellar transport protein che-13): (Nematoda Life Stage, in situ reporter) PMID:12651157
- mec-6 (Mechanosensory abnormality protein 6): (Nematoda Life Stage, in situ reporter) PMID:12478294
- ida-1 (Receptor-type tyrosine-protein phosphatase-like ida-1): (Nematoda Life Stage, in situ reporter) PMID:11086294
- lov-1 (Location of vulva defective 1): (Nematoda Life Stage, in situ reporter) PMID:10517638
- ceh-13 (Homeobox protein ceh-13): (Nematoda Life Stage, in situ reporter) PMID:12812794
- bbs-2 (BBSome complex member bbs-2): (Nematoda Life Stage, in situ reporter) PMID:14520415
- arl-6 (ADP-ribosylation factor-like protein 6): (Nematoda Life Stage, in situ reporter) PMID:15314642
- eat-20 (Abnormal pharyngeal pumping eat-20): (Nematoda Life Stage, immunohistochemistry) PMID:10655217
- ins-2 (putative insulin-like peptide beta-type 2): (Nematoda Life Stage, in situ reporter) PMID:11274053
- bbs-1 (BBSome complex member BBS1): (Nematoda Life Stage, in situ reporter) PMID:14520415
- che-2 (WD_REPEATS_REGION domain-containing protein): (Nematoda Life Stage, in situ reporter) PMID:10518500
- osm-12 (BBSome complex member bbs-7): (Nematoda Life Stage, in situ reporter) PMID:14520415
- arl-13 (ADP-ribosylation factor-like protein 13B): (Nematoda Life Stage, in situ reporter) PMID:15314642
- mab-23 (DM domain-containing protein mab-23): (Nematoda Life Stage, in situ reporter) PMID:12231628
- unc-130 (Forkhead box protein unc-130): (Nematoda Life Stage, in situ reporter) PMID:11018016
- dmd-3 (Doublesex- and mab-3-related transcription factor dmd-3): (Nematoda Life Stage, in situ reporter) PMID:18550714
- dop-4 (Dopamine receptor 4): (Nematoda Life Stage, in situ reporter) PMID:16001968
- osm-5 (Intraflagellar transport protein 88 homolog): (Nematoda Life Stage, immunohistochemistry) PMID:11290289; (Nematoda Life Stage, in situ reporter) PMID:11290289
- ten-1 (EGF-like domain-containing protein;Teneurin-1;Tox-GHH domain-containing protein): (Nematoda Life Stage, in situ reporter) PMID:15936327
